microRNA set: VHL
Species: Homo sapiens
Database: miEAA, NPInter mature

microRNAs (76):
hsa-miR-29b-2-5p, hsa-miR-34a-3p, hsa-miR-20a-3p, hsa-miR-548u, hsa-miR-96-5p, hsa-miR-485-3p, hsa-miR-329-3p, hsa-miR-580-3p, hsa-miR-155-3p, hsa-miR-519b-3p, hsa-miR-3166, hsa-miR-181c-3p, hsa-miR-466, hsa-miR-499a-3p, hsa-miR-204-5p, hsa-miR-138-2-3p, hsa-miR-186-3p, hsa-miR-2115-3p, hsa-miR-145-3p, hsa-miR-4262, hsa-miR-17-3p, hsa-miR-519c-3p, hsa-miR-520g-3p, hsa-miR-650, hsa-miR-331-3p,
hsa-miR-105-3p, hsa-miR-7153-5p, hsa-miR-106b-3p, hsa-miR-449a, hsa-miR-1183, hsa-miR-340-3p, hsa-miR-373-3p, hsa-miR-543, hsa-miR-496, hsa-miR-516b-3p, hsa-miR-3163, hsa-miR-181b-5p, hsa-miR-4273, hsa-miR-516a-3p, hsa-miR-1206, hsa-miR-106a-3p, hsa-miR-4326, hsa-miR-1224-3p, hsa-miR-548x-3p, hsa-miR-362-3p, hsa-miR-182-3p, hsa-miR-29c-3p, hsa-miR-29a-3p, hsa-miR-526b-3p, hsa-miR-93-3p,
hsa-miR-520h, hsa-miR-374c-5p, hsa-miR-181d-5p, hsa-miR-3143, hsa-miR-1283, hsa-miR-211-5p, hsa-miR-583, hsa-miR-1255a, hsa-miR-519d-3p, hsa-miR-3171, hsa-miR-1257, hsa-miR-181a-3p, hsa-miR-136-3p, hsa-miR-449b-3p, hsa-miR-1271-3p, hsa-miR-1827, hsa-miR-34c-5p, hsa-miR-641, hsa-miR-519a-3p, hsa-miR-147b-3p, hsa-miR-888-3p, hsa-miR-655-3p, hsa-miR-623, hsa-miR-4269, hsa-miR-29b-1-5p,
hsa-miR-20b-3p
